# acetylcholine transmembrane transporter activity

Organism: Caenorhabditis elegans
Source: Gene Ontology annotations
Aspect: molecular function
Evidence codes: IDA direct assay; IMP mutant phenotype; ISS sequence or structural similarity

Enables the transfer of acetylcholine from one side of a membrane to the other. Acetylcholine is an acetic acid ester of the organic base choline and functions as a neurotransmitter, released at the synapses of parasympathetic nerves and at neuromuscular junctions.

Genes annotated directly (3):
- stn-1 (Syntrophin-1): enables, IMP PMID:14499607
- snf-6 (Sodium-dependent acetylcholine transporter): enables, IDA PMID:15318222
- unc-17 (Vesicular acetylcholine transporter unc-17): enables, IMP PMID:8342028; ISS PMID:8342028

Identifier: GO:0005277
Parent terms: is a neurotransmitter transmembrane transporter activity; is a acetate ester transmembrane transporter activity
Child terms with annotated genes: acetylcholine:proton antiporter activity (1)
